Organism: Homo sapiens
Source: Enrichr library GeDiPNet 2023
Set type: genes associated with a disease
Resource: http://gedipnet.bicnirrh.res.in/

Genes (38):
- AGTR1 (angiotensin II receptor type 1)
- AIP (AHR interacting HSP90 co-chaperone)
- APC (APC regulator of Wnt signaling pathway)
- BMP4 (bone morphogenetic protein 4)
- BMPR1A (bone morphogenetic protein receptor type 1A)
- C10orf105 (chromosome 10 open reading frame 105)
- CDH23 (cadherin related 23)
- CDK8 (cyclin dependent kinase 8)
- CDKN1A (cyclin dependent kinase inhibitor 1A)
- CDKN1B (cyclin dependent kinase inhibitor 1B)
- CDKN2B (cyclin dependent kinase inhibitor 2B)
- CDKN2C (cyclin dependent kinase inhibitor 2C)
- DICER1 (dicer 1, ribonuclease III)
- DRD2 (dopamine receptor D2)
- EPCAM (epithelial cell adhesion molecule)
- FAN1 (FANCD2 and FANCI associated nuclease 1)
- GH1 (growth hormone 1)
- GNAS (GNAS complex locus)
- GPR101 (G protein-coupled receptor 101)
- IDH1 (isocitrate dehydrogenase (NADP(+)) 1)
- IDH2 (isocitrate dehydrogenase (NADP(+)) 2)
- IGF1 (insulin like growth factor 1)
- KRAS (KRas proto-oncogene, GTPase)
- MEN1 (menin 1)
- MLH1 (mutL homolog 1)
- MLH3 (mutL homolog 3)
- MSH2 (mutS homolog 2)
- MSH6 (mutS homolog 6)
- PCDH15 (protocadherin related 15)
- PIK3CA (phosphatidylinositol-4,5-bisphosphate 3-kinase catalytic subunit alpha)
- PMS1 (PMS1 homolog 1, mismatch repair system component)
- PMS2 (PMS1 homolog 2, mismatch repair system component)
- PRKAR1A (protein kinase cAMP-dependent type I regulatory subunit alpha)
- PRL (prolactin)
- RPS20 (ribosomal protein S20)
- SEMA4A (semaphorin 4A)
- TGFBR2 (transforming growth factor beta receptor 2)
- USP8 (ubiquitin specific peptidase 8)

Set: Pituitary Adenoma
